# Iloprost

Organism: Homo sapiens
Source: Harmonizome dataset CTD Gene-Chemical Interactions
Set type: chemical
Association: gene-chemical associations by manual literature curation
Measurement: association by literature curation

Genes (12):
- BMP4 (bone morphogenetic protein 4)
- BMPR2 (bone morphogenetic protein receptor type 2)
- GPX1 (glutathione peroxidase 1)
- ID1 (inhibitor of DNA binding 1)
- IL1B (interleukin 1 beta)
- IL6 (interleukin 6)
- MAPK1 (mitogen-activated protein kinase 1)
- MAPK3 (mitogen-activated protein kinase 3)
- PTGIR (prostaglandin I2 receptor)
- PTGS2 (prostaglandin-endoperoxide synthase 2)
- SELL (selectin L)
- TAC1 (tachykinin precursor 1)

Link: http://ctdbase.org/detail.go?type=chem&acc=D016285
